Organism: Mus musculus
Source: CellMarker 2.0
Tissue: Biliary tract
Condition: Intrahepatic cholangiocarcinoma

Marker genes (3):
- Krt19 (keratin 19): experiment (PMID 34793870)
- Sox9 (SRY (sex determining region Y)-box 9): experiment (PMID 34793870)
- Epcam (epithelial cell adhesion molecule): experiment (PMID 34793870)

Cell type: Epithelial cell, Biliary tract, Intrahepatic cholangiocarcinoma
Cell Ontology: CL:0000066
Papers: Yap-Sox9 signaling determines hepatocyte plasticity and lineage-specific hepatocarcinogenesis. Journal of hepatology 2021 (PMID 34793870)
